microRNA set: CCAR1
Species: Homo sapiens
Database: miEAA, miRTarBase mature

microRNAs (7):
hsa-miR-186-5p, hsa-miR-24-3p, hsa-miR-29a-5p, hsa-miR-548av-3p, hsa-miR-548g-3p, hsa-miR-8055, hsa-miR-92a-3p
